microRNA set: germ cell migration (GO:0008354)
Species: Mus musculus
Database: miEAA, GO Annotations indirect mature

microRNAs (31):
mmu-let-7b-5p, mmu-miR-122-5p, mmu-miR-124-3p, mmu-miR-130b-3p, mmu-miR-136-5p, mmu-miR-140-5p, mmu-miR-149-5p, mmu-miR-150-5p, mmu-miR-15a-5p, mmu-miR-17-5p, mmu-miR-181b-5p, mmu-miR-193b-3p, mmu-miR-210-3p, mmu-miR-221-3p, mmu-miR-222-3p, mmu-miR-223-3p, mmu-miR-26a-5p, mmu-miR-27b-3p, mmu-miR-297a-5p, mmu-miR-29b-2-5p, mmu-miR-301b-3p, mmu-miR-338-5p, mmu-miR-340-5p, mmu-miR-34b-5p, mmu-miR-362-5p,
mmu-miR-425-5p, mmu-miR-466l-3p, mmu-miR-541-5p, mmu-miR-654-3p, mmu-miR-694, mmu-miR-9-5p
